Organism: Homo sapiens
Source: miEAA, NPInter mature

microRNAs (4):
- hsa-miR-18a-3p
- hsa-miR-18b-5p
- hsa-miR-4735-5p
- hsa-miR-493-5p

microRNA set: RP11-84D1.2
